Set: cyanobacterial toxin
Species: Homo sapiens
Database: Harmonizome dataset CTD Gene-Chemical Interactions
Link: http://ctdbase.org/detail.go?type=chem&acc=C014986
Set type: chemical
Association: gene-chemical associations by manual literature curation
Measurement: association by literature curation

Genes (7):
- UQCRQ (ubiquinol-cytochrome c reductase complex III subunit VII)
- COX6C (cytochrome c oxidase subunit 6C)
- BASP1 (brain abundant membrane attached signal protein 1)
- SCG2 (secretogranin II)
- GNG7 (G protein subunit gamma 7)
- NRGN (neurogranin)
- GNG2 (G protein subunit gamma 2)
